Organism: Homo sapiens
Source: Rat Genome Database disease ontology annotations
Evidence codes: IAGP association of genotype and phenotype; ISO sequence orthology

Genes annotated directly (8):
- CCL2 (C-C motif chemokine ligand 2): ISO PMID:14638441
- PECAM1 (platelet and endothelial cell adhesion molecule 1): ISO PMID:22351899
- IL6R (interleukin 6 receptor): ISO PMID:16458979
- CD86 (CD86 molecule): ISO PMID:18381617
- ABCA4 (ATP binding cassette subfamily A member 4): IAGP from ClinVar PMID:11017087
- CCL5 (C-C motif chemokine ligand 5): ISO PMID:11897701
- CCR5 (C-C motif chemokine receptor 5): severity, ISO PMID:22351899
- TBX21 (T-box transcription factor 21): disease progression, ISO PMID:21109610

Further genes annotated to more specific terms (4):
- HNRNPH1 (heterogeneous nuclear ribonucleoprotein H1)
- HSPD1 (heat shock protein family D (Hsp60) member 1)
- INHA (inhibin subunit alpha)
- SERPINA1 (serpin family A member 1)

Disease: orchitis
Inflammation of a TESTIS. It has many features of EPIDIDYMITIS, such as swollen SCROTUM; PAIN; PYURIA; and FEVER. It is usually related to infections in the URINARY TRACT, which likely spread to the EPIDIDYMIS and then the TESTIS through either the VAS DEFERENS or the lymphatics of the SPERMATIC CORD.
Identifier: DOID:2518
Synonyms: inflammation of testis; Orchitides; orchititis
Parent terms: is a testicular disease
Child terms with annotated genes: Experimental Autoimmune Orchitis (5)
